Gene list: PMC9301135-DataSheet1.xlsx-down Matrisome Genes TF pert-Unnamed 14
Species: Homo sapiens
Database: Enrichr library Rummagene signatures
Study: PMC9301135
Set type: gene sets mined from supplementary tables of open-access papers
Resource: https://rummagene.com/

Labelled down (25):
ADAM22 ADAM7 ANGPT2 CCL11 CCL13 CCL8 COCH EPO EPYC FBN2 FGF19 FGFBP1 GDF5 IL7 LEFTY1 LGALS2 LGALS8 MMP13 MMP3 S100B SEMA3A SEMA4B SEMA6A SFRP4 TNFSF10
